Organism: Homo sapiens
Source: Harmonizome
curated annotations of genes with molecular functions

DDC (L-dopa decarboxylase activity; Catalysis of the reaction: L-dopa + H+ = CO2 + dopamine. (Gene Ontology, GO_0036468))
FH (fumarate hydratase activity; Catalysis of the reaction: (S)-malate = fumarate + H(2)O. (Gene Ontology, GO_0004333))
FUCA1, FUCA2 (alpha-L-fucosidase activity; Catalysis of the reaction: an alpha-L-fucoside + H2O = an alcohol + L-fucose. (Gene Ontology, GO_0004560))
MTPAP (UTP binding; Interacting selectively and non-covalently with UTP, uridine 5'-triphosphate. (Gene Ontology, GO_0002134))
PLTP (diacylglyceride transfer activity)
BST1 (cyclic ADP-ribose hydrolase)
HMGCR (coenzyme A binding)
ASPNAT (aspartate N-acetyltransferase activity; Catalysis of the reaction: L-aspartate + acetyl-CoA = N-acetyl-L-aspartate + CoA + H(+). (Gene Ontology, GO_0017188))
DHRS7B (acylglycerone-phosphate reductase activity)
ATIC, MTHFD1, MTHFD2, MTHFD2L (cyclohydrolase activity; Catalysis of the hydrolysis of any non-peptide carbon-nitrogen bond in a cyclic amidine, a compound of the form R-C(=NH)-NH2, in a reaction that involves the opening of a ring. (Gene Ontology, GO_0019238))
HOGA1, NPL (N-acetylneuraminate lyase activity; Catalysis of the reaction: N-acetylneuraminate = N-acetyl-D-mannosamine + pyruvate. (Gene Ontology, GO_0008747))
MYLK, MYLK2, MYLK3, MYLK4 (myosin light chain kinase activity; Catalysis of the reaction: ATP + myosin-light-chain = ADP + myosin-light-chain phosphate. (Gene Ontology, GO_0004687))
CAD (aspartate carbamoyltransferase activity; Catalysis of the reaction: L-aspartate + carbamoyl phosphate = N-carbamoyl-L-aspartate + H(+) + phosphate. (Gene Ontology, GO_0004070))
SUCLA2, SUCLG1, SUCLG2 (succinate-CoA ligase activity; Catalysis of the reaction: succinate + CoA + nucleotide triphosphate = nucleotide diphosphate + phosphate + succinyl-CoA. (Gene Ontology, GO_0004774))
ACCS (1-aminocyclopropane-1-carboxylate synthase activity; Catalysis of the reaction: S-adenosyl-L-methionine(1+) = 1-aminocyclopropane-1-carboxylate + S-methyl-5'-thioadenosine + H(+). (Gene Ontology, GO_0016847))
GJA1, GJA3, GJA5, PANX1, PANX2, PANX3 (gap junction hemi-channel activity; A wide pore channel activity that enables the transport of a solute across a membrane via a gap junction hemi-channel. Two gap junction hemi-channels coupled together form a complete gap junction. (Gene Ontology, GO_0055077))
CYP27C1 (11-cis-retinal 3,4-desaturase activity)
HMGCS1, HMGCS2 (hydroxymethylglutaryl-CoA synthase activity; Catalysis of the reaction: acetoacetyl-CoA + acetyl-CoA + H(2)O = (S)-3-hydroxy-3-methylglutaryl-CoA + CoA + H(+). (Gene Ontology, GO_0004421))
FTCD (formimidoyltetrahydrofolate cyclodeaminase activity; Catalysis of the reaction: 5-formimidoyltetrahydrofolate + 2 H(+) = 5,10-methenyltetrahydrofolate + NH(4)(+). (Gene Ontology, GO_0030412))
COQ3 (3-demethylubiquinol-n 3-O-methyltransferase activity; Catalysis of the reaction: S-adenosyl-L-methionine + 3-demethylubiquinone-n = S-adenosyl-L-homocysteine + ubiquinone-n. (Gene Ontology, GO_0061542))
PPME1 (protein C-terminal methylesterase activity; Catalysis of the reaction: C-terminal protein amino acid methyl ester + H2O = protein amino acid + methanol. (Gene Ontology, GO_0051722))
ACAA1, ACADL, ACOX1, ACOX2 (palmitoyl-CoA oxidase activity; Catalysis of the reaction: palmitoyl-CoA + O2 = trans-2,3-dehydropalmitoyl-CoA + hydrogen peroxide. (Gene Ontology, GO_0016401))
FADS1, SC5D (sterol desaturase activity; Catalysis of the introduction of a double bond into a sterol molecule. (Gene Ontology, GO_0070704))
AKR1A1 (glucuronolactone reductase activity)
ERCC4, PINX1, POT1, TENM1 (telomerase inhibitor activity; Stops, prevents or reduces the activity of a telomerase. Telomerase catalyzes the reaction: deoxynucleoside triphosphate + DNA(n) = diphosphate + DNA(n+1). Catalyzes extension of the 3'- end of a DNA strand by one deoxynucleotide at a time using an internal RNA template that encodes the telomeric repeat sequence. (Gene Ontology, GO_0010521))
KAT2A (peptide glutaryltransferase activity)
TMEM86B (alkenylglycerophosphoethanolamine hydrolase activity; Catalysis of the reaction: H2O + 1-(1-alkenyl)-sn-glycero-3-phosphoethanolamine = sn-glycero-3-phosphoethanolamine + an aldehyde. (Gene Ontology, GO_0047409))
AKR1B1 (glyceraldehyde oxidoreductase activity; Catalysis of the reaction: D-glyceraldehyde + H2O + acceptor = D-glycerate + reduced acceptor. (Gene Ontology, GO_0043795))
DARS2 (aspartate-tRNA(Asn) ligase activity; Catalysis of the reaction: tRNA(Asx) + L-aspartate + ATP = aspartyl-tRNA(Asx) + diphosphate + AMP. (Gene Ontology, GO_0050560))
CD1A, CD1B, CD1C, CD1D, CD1E (exogenous lipid antigen binding; Interacting selectively and non-covalently with an exogenous lipid antigen (examples include microbial lipids and glycolipids). (Gene Ontology, GO_0030884))

Collection: GO Molecular Function Annotations 2023
